# iris stroma

Organism: Danio rerio
Source: Alliance of Genome Resources curated wild-type expression
Aspect: zebrafish anatomy

Portion of the iris which contains  bundles of fibers, most of which are oriented radially around the pupil. The stroma is innervated by the iris blood vessels and develops from the periocular mesenchyme.

Genes expressed here (1):
- tyr (tyrosinase): (Hatching:Long-pec, RNA in situ) PMID:28192799

Identifier: ZFA:0005569
Parent terms: is a anatomical entity; is a portion of tissue; part of iris
